# unsaturated fatty acid biosynthetic process

Organism: Macaca mulatta
Source: Gene Ontology annotations
Aspect: biological process
Evidence codes: IBA biological aspect of ancestor; IEA electronic annotation

The chemical reactions and pathways resulting in the formation of an unsaturated fatty acid, any fatty acid containing one or more double bonds between carbon atoms.

Genes annotated directly (2):
- SCD (stearoyl-CoA desaturase): involved in, IEA; IBA
- SCD5 (stearoyl-CoA desaturase 5): involved in, IBA; IEA

Genes annotated directly: involved in, IEA (11):
MED8, FADS2, ELOVL5, ELOVL3, FADS3, FADS1, ELOVL4, ELOVL6, ELOVL7, ELOVL2, ELOVL1

Further genes annotated to more specific terms (17):
- CTHRC1 (collagen triple helix repeat containing 1)
- CD74 (CD74 molecule)
- PTGES3 (prostaglandin E synthase 3)
- DAGLB (diacylglycerol lipase beta)
- PTGES2 (prostaglandin E synthase 2)
- LOC717517 (group 10 secretory phospholipase A2)
- PRXL2B (peroxiredoxin like 2B)
- PTGDS (prostaglandin D2 synthase)
- PNPLA8 (patatin like phospholipase domain containing 8)
- PLA2G4A (phospholipase A2 group IVA)
- A0A1D5QRA2
- ALOX12 (arachidonate 12-lipoxygenase, 12S type)
- PTGS1 (prostaglandin-endoperoxide synthase 1)
- PTGS2 (prostaglandin-endoperoxide synthase 2)
- PTGIS (prostaglandin I2 synthase)
- PTGES (prostaglandin E synthase)
- TBXAS1 (thromboxane A synthase 1)

Identifier: GO:0006636
Synonyms: unsaturated fatty acid anabolism; unsaturated fatty acid biosynthesis; unsaturated fatty acid formation; unsaturated fatty acid synthesis
Parent terms: is a fatty acid biosynthetic process; is a unsaturated fatty acid metabolic process
Child terms with annotated genes: prostanoid biosynthetic process (16); lipoxin A4 biosynthetic process (1); lipoxin B4 biosynthetic process (1)
